GO term: pyruvate transport
Species: Xenopus laevis
Database: Gene Ontology annotations
Description: The directed movement of pyruvate into, out of or within a cell, or between cells, by means of some agent such as a transporter or pore.
Identifier: GO:0006848
Parent terms: is a monocarboxylic acid transport
Child terms with annotated genes: pyruvate transmembrane transport (2)
Aspect: biological process
Evidence codes: ISS sequence or structural similarity

Genes annotated directly (1):
- slc5a8.L (solute carrier family 5 member 8, gene 1 L homeolog): acts upstream of or within, ISS

Further genes annotated to more specific terms (2):
- mpc2.S (mitochondrial pyruvate carrier 2 S homeolog)
- mpc1.S (mitochondrial pyruvate carrier 1 S homeolog)
